vasculogenesis
Homo sapiens, Harmonizome dataset GeneRIF Biological Term Annotations

The differentiation of endothelial cells from progenitor cells during blood vessel development, and the de novo formation of blood vessels and tubes. (Gene Ontology, GO_0001570)

Set type: biological term
Association: gene-biological term associations from literature-supported statements describing functions of genes
Measurement: association by literature curation

Genes (32):
PDCD10, HMOX1, AIF1, VASP, NOS3, ADAMTS1, FLT4, PTN, ESR1, MIR200C, CCM2, MIR150, TAL1, PPARG, ESM1, CXCL12, CXCR4, ZMIZ1, AKT1, IGF2, KMT2A, CD34, TBX5, MIR126, CUL2,
TNFRSF11B, ZEB1, VEGFC, PTPRC, IGF1, MTOR, PRRX2
